Gene group: Intramolecular oxidoreductases interconverting aldoses and ketoses (INTOAK)
Species: Drosophila melanogaster
Database: FlyBase gene groups
Identifier: FBgg0000819
Parent terms: subgroup of Intramolecular oxidoreductases (INTO)

Members (6):
CG11334, Gip, Mpi, Pgi, Rpi, Tpi
